# increased urine lipocalin 2 level

Organism: Mus musculus
Source: Mouse Genome Informatics, Mammalian Phenotype annotations of single-gene genotypes

increase in the amount in the urine of lipocalin 2, a protein that plays a role in innate immunity by limiting bacterial growth as a result of sequestering iron-containing siderophores

Genes whose perturbation gives this phenotype (1):
- Clmp (CXADR-like membrane protein): Clmp<tm1.1Fgr>/Clmp<tm1.1Fgr> PMID:29361518

Identifier: MP:0020989
Synonyms: increased urine LCN2 level; increased urine neutrophil gelatinase-associated lipocalin level; increased urine NGAL level
Parent terms: is a abnormal urine lipocalin 2 level; is a increased lipocalin 2 level
